Set: NCIH520
Species: Homo sapiens
Database: Harmonizome dataset DepMap CRISPR Gene Dependency
Description: Lung Squamous Cell Carcinoma cell line (Cancer Dependency Map)
Link: https://depmap.org/portal/cell_line/ACH-000395
Set type: cell line
Association: gene-cell line associations by sensitivity of cell line to gene knockdown
Measurement: relative cell proliferation

Genes (354):
HRH1, AFAP1L2, OR52K2, ORMDL2, DEGS1, PPP3CC, NR2F6, NRAP, FLNB, SMYD5, IRAG2, MAP3K19, FN3K, B4GALT4, CYP26C1, SLC18A2, OR1J1, PSMB9, SRD5A1, TAFA3, FADS6, PDZD7, SNCG, MCOLN1, SHTN1,
TMEM198, KLF4, GALR2, MAP1S, CAMSAP3, CAMSAP2, TMEM40, C1QTNF9B, DYNLT4, CYSRT1, ADCY2, VAMP3, PRR15, CASZ1, ANKLE1, AKT2, OR7C1, PI16, SEC31A, MAF, CLDN4, PEX11G, NHLRC4, COL9A1, LAMB3,
MEGF8, PEX16, B3GNT3, FREY1, NSD2, LRRC30, CALCB, PHF20, LRAT, MEAK7, PPIG, LCP2, SYT6, NDN, SAMD11, C11orf21, SLC1A4, INSL3, SLC27A1, VWA2, NIBAN3, NEDD9, CDH1, CCNP, HBD,
USP2, IGSF22, MUC6, CASKIN2, CYP26A1, SLC4A9, TNNC1, BEND5, EMX2, EFCC1, NPR1, DRD4, PRXL2A, KCNC3, RPS6KA2, WNT7A, FRY, F11R, OAS1, PIK3CB, MYO9B, GAGE12H, PAGE1, OR4D9, SH3TC2,
OR4A5, LRRK1, CDCA4, DCHS1, OR10H1, KCTD21, OR52H1, FAM107A, AP2B1, RFPL1, ENAM, SOX2, BAMBI, TMOD1, TMEM63B, SDK2, PSG2, FBP1, AGFG2, DPY19L1, XAGE5, NPEPL1, SEPTIN12, IGF2, NUDT17,
ADAMTS17, OR51V1, VWF, TDG, KLHL42, NWD1, HSPB7, ABHD12, OR8I2, NPC1L1, CBY3, ENOSF1, ARHGEF10L, RIPK4, PRKAG3, OR1L6, HSPA12A, DFFB, DOCK5, EFCAB12, KRT75, DPCD, RMDN3, GPR68, OR9K2,
ADH6, NAA60, FRS3, DUSP29, LARP1, PRPH, H3-3B, CTNNB1, CCAR2, FAM209B, TPRA1, GPR84, DIABLO, PHF11, PICALM, MAFG, SLC39A4, CELSR3, MPIG6B, EXOC3L4, KATNA1, AKAP14, KCNG1, TSPAN11, PARK7,
OR7C2, PPY, KDR, RXRA, VEGFA, TWF2, KDM2B, ARF6, OR5L2, MTR, KCTD7, CYP2C8, ACP7, ZNF37A, ZBTB5, UBXN11, MX1, PRR7, FBXW9, OR1A2, OR1D5, LINGO1, HABP2, TBX18, TNFRSF8,
MTSS2, RTBDN, TRPM2, CIDEC, LAMA4, CD52, PRADC1, FXYD7, ANKRD33B, SPATA13, HIPK4, KRTAP10-3, OR51I2, LIMK1, ITPR2, TLNRD1, KRT86, CABP4, C2CD2, BCAT1, SKOR2, XTBD1, SIVA1, KRTAP13-4, CPAMD8,
OR7G3, DVL1, SUSD3, XPO7, KLF10, MCTP1, MAP3K10, GABPB2, FCHO1, PTGER4, CGN, UBQLN3, FAM47E, CARHSP1, UNC13A, SLC6A20, LAMC2, NDUFA7, GGTLC1, BFSP2, PFN3, ZNF648, TMA7, UBR7, PTPRE,
ZXDC, FOXM1, OR10A4, WDR38, SLK, RARG, UROC1, SLC23A3, OR1I1, MAP1LC3B, TRIM47, IFITM2, PHF2, C2orf78, OR2T8, H3-5, SHISA5, GOLGA8N, LRRC59, C16orf96, OR5M8, TRPV4, POC5, TCF7, IER3,
EPHB6, CLDN16, NEURL1, LRRC14, GRHPR, ZC3H7B, NDUFAF2, CARD10, RBPJL, PCDHGA10, ENTPD2, RASA4, SLC16A5, CNGA4, FCRL1, KIR3DL1, DUSP7, HTR7, TM7SF3, SCN8A, PPP2R3A, MANSC4, FCGR3A, SLC35G1, TUBG2,
SLC45A2, GCKR, INTS13, WDR59, TMEM273, MRGPRX3, MCTS1, CTNND1, MMP28, LMNTD1, CPNE7, EDC4, CADM4, SPTBN1, OR6C76, OR4N5, FSCN2, PPP6R1, FLT3LG, KCNT2, HELZ2, DTD1, OR10A7, ZC3H3, GRK2,
OR1J4, CYRIB, AMBN, OR2B2, IQSEC1, TTLL6, DAZAP2, SCN4A, MAP1A, DDX39A, BOLA1, GATAD2B, SMAGP, IFFO2, NXNL1, TMEM221, PDCD4, SNRPA, TSPAN17, KCNIP2, TMT1A, KRT34, FOXJ1, DUSP23, IFNLR1,
PTHLH, WHR1, KIR2DL1, CA5A
